S2 segment of proximal tubule, Blood
Mus musculus, singleCellBase

Papers: Cell profiling of mouse acute kidney injury reveals conserved cellular responses to injury
Tissue: Blood

Markers, PMID 32571916 (2):
- Slc13a3 (solute carrier family 13 (sodium-dependent dicarboxylate transporter), member 3)
- Lrp2 (low density lipoprotein receptor-related protein 2)
